# Smad4

Organism: Mus musculus
Source: miEAA, TransmiR Transcription factors precursor

microRNAs (105):
mmu-let-7b, mmu-let-7c-2, mmu-let-7e, mmu-mir-101c, mmu-mir-106b, mmu-mir-1191b, mmu-mir-12197, mmu-mir-12201, mmu-mir-125a, mmu-mir-126a, mmu-mir-181c, mmu-mir-181d, mmu-mir-1893, mmu-mir-1898, mmu-mir-1929, mmu-mir-1945, mmu-mir-1960, mmu-mir-1967, mmu-mir-1968, mmu-mir-208a, mmu-mir-21a, mmu-mir-22, mmu-mir-25, mmu-mir-2861, mmu-mir-290a,
mmu-mir-291a, mmu-mir-291b, mmu-mir-292a, mmu-mir-293, mmu-mir-294, mmu-mir-295, mmu-mir-301a, mmu-mir-3075, mmu-mir-3084-1, mmu-mir-3091, mmu-mir-3097, mmu-mir-30d, mmu-mir-338, mmu-mir-3473g, mmu-mir-3960, mmu-mir-3967, mmu-mir-5121, mmu-mir-5619, mmu-mir-5620, mmu-mir-568, mmu-mir-6236, mmu-mir-6368, mmu-mir-6387, mmu-mir-6418, mmu-mir-6540,
mmu-mir-6541, mmu-mir-686, mmu-mir-6905, mmu-mir-6911, mmu-mir-6913, mmu-mir-6921, mmu-mir-6922, mmu-mir-6927, mmu-mir-6931, mmu-mir-6934, mmu-mir-6945, mmu-mir-6952, mmu-mir-6958, mmu-mir-6962, mmu-mir-6967-1, mmu-mir-6967-2, mmu-mir-697, mmu-mir-6970, mmu-mir-6971, mmu-mir-6979, mmu-mir-6980, mmu-mir-6981, mmu-mir-6984, mmu-mir-6987, mmu-mir-6997,
mmu-mir-6998, mmu-mir-6999, mmu-mir-700, mmu-mir-7005, mmu-mir-7021, mmu-mir-7024, mmu-mir-7035, mmu-mir-7054, mmu-mir-7065, mmu-mir-7069, mmu-mir-7075, mmu-mir-7080, mmu-mir-7081, mmu-mir-7090, mmu-mir-721, mmu-mir-7213, mmu-mir-7227, mmu-mir-7237, mmu-mir-744, mmu-mir-7651, mmu-mir-7663, mmu-mir-7670, mmu-mir-7675, mmu-mir-7687, mmu-mir-8098,
mmu-mir-8114, mmu-mir-8115, mmu-mir-93, mmu-mir-96, mmu-mir-99b
